Organism: Homo sapiens
Source: singleCellBase
Tissue: Lung

Markers, PMID 32109386 (44):
APLP1 ASCL1 BEX1 CADPS CALCA CHGA CHGB CPLX2 CRMP1 DDC DUSP26 ELAV GFRA3 GRP HEPACAM2 INSM1 KCNH6 KIF1A MIAT NRXN1 PCSK2 PGAM2 PHGR1 PROX1 PTPRN
RGS4 RPRM RUNDC3A S SCG2 SCG3 SCG5 SCGN SCN3A SLC35D3 SNAP25 SRRM4 SST SYT1 SYT4 TCERG1L TMEM176A TMEM176B UCHL1

Markers, PMID 32473656 (5):
- UCHL1 (ubiquitin C-terminal hydrolase L1)
- ASCL1 (achaete-scute family bHLH transcription factor 1)
- DLL3 (delta like canonical Notch ligand 3)
- SYP (synaptophysin)
- CGRP

Cell type: Neuroendocrine cells, Lung
Subtypes: Neuroendocrine
Papers: In Vitro and In Vivo Development of the Human Airway at Single-Cell Resolution | MYC Drives Temporal Evolution of Small Cell Lung Cancer Subtypes by Reprogramming Neuroendocrine Fate
